Transcription factor: ZNF713 (zinc finger protein 713)
Species: Homo sapiens
Database: ChEA3 tissue library, upper GI
Content: genes co-expressed with the factor in samples of this tissue

Co-expressed genes (300):
AP4S1, RPS6KA5, CCDC159, ZNF793, METTL21A, CENATAC, CDKL5, CACNG8, CA5A, SEC14L6, TM2D3, ZNF382, CLN3, RPS28, SFT2D3, RP11-286N22.8, SPIB, RP11-402K9.1, FFAR4, CATSPERG, PDE12, PSPN, ZNF396, KCNA7, ZNF471,
BAD, SPINK9, MCF2L2, METTL8, REXO1L1P, HAVCR2, TIMM8A, ACAD10, ZNF568, INO80C, TRIM73, TSLIG3C, ZNF8, DNAJC7, MIR1915HG, POLR3GL, PTN, PPIP5K2, UPB1, SLC35E3, ITK, ZBTB8B, SMG9, CFAP74, RPS19,
C6orf163, RARRES2, TTC7B, KLRD1, SLC13A4, ZNF506, ASB3, PCDH18, MYO15A, PARP15, SFXN2, ATP5PF, HYKK, HCAR1, MAN1C1, ATP10B, IGHVII-30-43, ACSM2A, REL, WDPCP, MRPL57, RP11-574F21.3, KIR3DX1, ZNF224, FAM227A,
CEP57, CCDC122, MTRNR2L12, ARHGAP15, FLG2, TNFRSF19, RPS27A, PGM5P2, CCDC169, SNX22, RP11-21G15.1, P2RY11, P2RX5-TAX1BP3, ZNF321P, TCAF2, C2orf92, ZKSCAN3, NIM1K, RP11-100N21.1, NAV3, MORC1, ZNF556, ADGRD2, CYP27C1, ITPRIPL1,
NPM1P24, ENY2, HUNK, CTC-539A10.7, ZC3H11D, GEMIN2, CCDC68, SLC16A10, PDE3B, HIC1, SPATA6L, TMEM45A, CD226, NANOG, HTN1, PCDHA4, TRAPPC3L, FAM106A, LRRC74B, EYS, MTND4P30, TBC1D8B, RP11-111M22.2, GYG2P1, CYB5R5,
HAP1, HINFP, CDH7, GOLGA2P9, HERC2P5, PDE4C, ZNF440, DNAJB7, KPNA5, SLC10A1, TUT4, ZNF431, RASGRP3, RPLP0P2, IKZF3, RP11-307A17.2, CRYBB2P1, RP11-580J4.1, OPA3, HERC2P8, CYSLTR1, AC073333.1, NLRP12, ASB4, CNTN5,
ABHD1, MYCBPAP, MRPS15P1, ZNHIT6, FN3K, RP11-402G3.6, FLT3LG, C5AR2, RRN3P1, TPH2, IL12RB1, MEIOC, KCNJ14, FSIP2, FBXO48, SHISA9, SPATS2, MARK2P11, SKA2, INTU, NCMAP, SYT12, MIPOL1, FAM228B, RCC2P3,
MCOLN2, NAP1L3, ZNF626, GPR137C, GRAMD4P3, SLC12A9, EFCAB5, RFTN2, DACT3, NACA4P, GK5, MFAP4, ZNF91, TFAP4, H2BC26, RPL27, CRX, PPP5D1P, USP16, SPON2, STK33P1, RPS27, TRAPPC2, TMEM212, RP11-744K17.8,
MAB21L3, GPC6, KATNBL1, IGLJCOR18, THUMPD1, AC009060.1, NFX1, USHBP1, OPHN1, SLC25A45, PROSER3, RPL30, ZSCAN30, IDO2, RP11-209M4.1, ZNF101, PRDM5, CHIC2, ZFP42, CCDC144A, LINC02898, SSTR2, PSMD9, RP4-799G3.1, DUX4L31,
EML6, CLEC4C, TAF8, RNF135, SLC1A6, CNDP1, GINS4, ZEB2, EIF4E, SEMA3D, RP11-570J4.2, RP11-222O23.1, ABI2, RP11-749H20.3, CLEC7A, TMEM41A, PRKN, PRAMEF15, ZNF326, CACNA1G, RPL13A, ZNF662, CTD-2089O24.2, RCOR3, LYRM7,
PEG10, ORAI2, FLRT2, SAMD11, ZNF716, ZNF385D, RP11-172F4.2, AL353898.1, SLITRK5, COL9A1, RPAP2, FAM133CP, CASP8, RP11-52B19.10, RWDD3, DHRS1, RBM28, CYP46A1, PDE11A, WHAMM, DDHD1, RNF24, CDH11, C2orf81, RPL23AP48,
BEST1, RPL36A, RP4-724P12.2, SCIMP, FBXL20, MMS22L, GIPR, TMEM192, ZNF526, RP4-552O12.1, PDE1A, ADAMTSL3, C5orf63, NXPE3, LRP12, TMEM86A, VIRMA, STAC2, NMT2, GNRHR2, C2CD3, ZC3H12D, GDPD1, RPS25, KRTAP4-11
